Organism: Homo sapiens
Source: miEAA, miRBase Seed family mature

microRNAs (2):
- hsa-miR-4310
- hsa-miR-7157-5p

microRNA set: CAGCAUU
